# COP9 signalosome

Organism: Candida albicans SC5314
Source: Gene Ontology annotations
Aspect: cellular component
Evidence codes: IBA biological aspect of ancestor

A protein complex that catalyzes the deneddylation of proteins, including the cullin component of SCF ubiquitin E3 ligase; deneddylation increases the activity of cullin family ubiquitin ligases. The signalosome is involved in many regulatory process, including some which control development, in many species; also regulates photomorphogenesis in plants; in many species its subunits are highly similar to those of the proteasome.

Genes annotated directly (2):
- JAB1 (COP9 signalosome catalytic subunit): part of, IBA
- CAALFM_C209560CA (uncharacterized protein): part of, IBA

Identifier: GO:0008180
Synonyms: COP9 complex; CSN
Parent terms: is a nuclear protein-containing complex
